Organism: Homo sapiens
Source: Gene Ontology annotations
Aspect: molecular function
Evidence codes: IEA electronic annotation

Genes annotated directly (2):
- PDSS1 (decaprenyl diphosphate synthase subunit 1): contributes to, IEA
- PDSS2 (decaprenyl diphosphate synthase subunit 2): contributes to, IEA

GO term: all-trans-nonaprenyl-diphosphate synthase (geranyl-diphosphate specific) activity
Catalysis of the reaction: 7 isopentenyl diphosphate + (2E)-geranyl diphosphate = all-trans-nonaprenyl diphosphate + 7 diphosphate.
Identifier: GO:0052923
Parent terms: is a prenyl diphosphate synthase activity
